Gonadotropin Deficiency
Homo sapiens, Harmonizome dataset DisGeNET Gene-Disease Associations

A reduced ability to secrete gonadotropins, which are protein hormones secreted by gonadotrope cells of the anterior pituitary gland, including the hormones follitropin (FSH) and luteinizing hormone (LH). (Human Phenotype Ontology, HP_0008213)

Link: https://www.disgenet.org/browser/0/1/0/C4552011
Set type: disease
Association: gene-disease associations curated from genetic association studies
Measurement: genetic association by data aggregation from genome-wide association and other genetic association studies

Genes (25):
- BRD2 (bromodomain containing 2)
- CHD7 (chromodomain helicase DNA binding protein 7)
- FGF8 (fibroblast growth factor 8)
- FGFR1 (fibroblast growth factor receptor 1)
- FSHB (follicle stimulating hormone subunit beta)
- GH1 (growth hormone 1)
- GK (glycerol kinase)
- GLI3 (GLI family zinc finger 3)
- GNRH1 (gonadotropin releasing hormone 1)
- GNRHR (gonadotropin releasing hormone receptor)
- KISS1R (KISS1 receptor)
- LHX3 (LIM homeobox 3)
- NR0B1 (nuclear receptor subfamily 0 group B member 1)
- OTC (ornithine transcarbamylase)
- PCSK1 (proprotein convertase subtilisin/kexin type 1)
- POMC (proopiomelanocortin)
- POU1F1 (POU class 1 homeobox 1)
- PRL (prolactin)
- SEMA3E (semaphorin 3E)
- SLC20A1 (solute carrier family 20 member 1)
- SOX2 (SRY-box transcription factor 2)
- SRY (sex determining region Y)
- TAC3 (tachykinin precursor 3)
- TACR3 (tachykinin receptor 3)
- TBX3 (T-box transcription factor 3)
